congenital disorder of deglycosylation
Danio rerio, Alliance of Genome Resources disease annotations

A carbohydrate metabolic disorder that is charactized mutations resulting in malfunction impacting the addition of glycans to proteins.

Identifier: DOID:0060991
Synonyms: congenital disorders of deglycosylation
Parent terms: is a carbohydrate metabolic disorder
Child terms with annotated genes: congenital disorder of deglycosylation 1 (1); congenital disorder of deglycosylation 2 (1)
Evidence codes: TAS traceable author statement

Associated genes (1):
- ngly1 (N-glycanase 1): implicated, TAS (zf3678) PMID:40470739

Further genes annotated to more specific terms (1):
- man2c1 (mannosidase, alpha, class 2C, member 1)
